Gingival fibromatosis 1
Homo sapiens, Enrichr library Rare Diseases AutoRIF Gene Lists

Set type: genes associated with a disease
Resource: https://amp.pharm.mssm.edu/geneshot/

Genes (73):
ALK, MAP2K6, CACNA2D3, HGF, TAT, NF1, CAPS, KRAS, SHOC2, TGFB3, CSF3R, A2ML1, KCNE2, SOS1, STK36, MMP1, NPL, KCNH1, ENAM, WNT5A, AHR, PCNA, EGFR, RRAS, GRB2,
OPRM1, KCNJ2, TGFB1, CCN2, GHRH, SRD5A2, CD44, RIOX2, AMBN, RASA2, RASA1, GAL, RIT1, MMP13, AMELX, MMP2, CACNA2D1, UBC, POMC, CDKN1C, FAM20A, POLI, RIN2, FGG, BRAF,
MMP12, SERPINH1, EGR1, ATP6V1B2, TGFB2, CAMK4, INSR, HBB, FGFR3, HBG1, TMCO1, LZTR1, TNF, PTPN11, CTRL, KCNQ1, HBG2, ANTXR2, MYC, SOS2, HBD, KY, MEN1
